tfpi
Homo sapiens, Harmonizome dataset GeneRIF Biological Term Annotations

Set type: biological term
Association: gene-biological term associations from literature-supported statements describing functions of genes
Measurement: association by literature curation

Genes (28):
ADTRP, CAV1, CD68, CDH5, CPB2, CRP, DPP4, F10, F3, F5, F8, F9, GH1, GPC3, HPSE, HPSE2, MAPK1, MMP8, NFKB1, PAK1, PLAT, PROC, PROS1, SERPINA10, SERPINC1,
SERPINE1, TFPI, THBD
